Abnormal Keratinocyte Morphology MP:0002655
Mus musculus, Enrichr library MGI Mammalian Phenotype Level 4 2024

Set type: genes associated with a phenotype
Resource: http://www.informatics.jax.org/

Genes (24):
Bdnf, Fgfr2, Ikbkg, Ilk, Irf6, Itgb4, Krt14, Krt6a, Krt9, Lmna, Map3k1, Mapk9, Nfkbia, Nin, Pkp1, Plec, Rabgef1, Rarg, Rgn, Rock1, Rxra, Syne2, TP63, Tuft1
